Organism: Homo sapiens
Source: GeneSigDB
Tissue: Colon
Study organism: Human
Platform: Custom cDNA Array
Source paper: PMID 17210682, Table2a1

Genes (16):
MS4A12, H2BC14, HNRNPH2, H2AC14, FABP1, S100A11, LCN2, HMGA1, MYC, RRM2, SLC26A2, IFITM1, CLCA4, IGHG1, SLC12A2, RPS2

Signature: Colon_Grade07_17genes
Table 2a. Expression ratio for genes with 5-fold differential expression between colon cancer and mucosa
